Organism: Xenopus laevis
Source: Gene Ontology annotations
Aspect: molecular function
Evidence codes: IEA electronic annotation

Genes annotated directly (2):
- qpct.L: enables, IEA
- qpctl.L: enables, IEA

GO term: glutaminyl-peptide cyclotransferase activity
Catalysis of the reaction: N-terminal L-glutaminyl-[peptide] = N-terminal 5-oxo-L-prolyl-[peptide] + NH4+.
Identifier: GO:0016603
Parent terms: is a aminoacyltransferase activity; is a catalytic activity, acting on a protein
